Organism: Mus musculus
Source: CellMarker 2.0
Tissue: Intestine
Condition: normal

Marker genes (1):
- Sox10 (SRY (sex determining region Y)-box 10): experiment (PMID 33010250)

Cell type: Enteric neuron progenitor cell, Intestine
Papers: Combinatorial Transcriptional Profiling of Mouse and Human Enteric Neurons Identifies Shared and Disparate Subtypes In Situ. Gastroenterology 2020 (PMID 33010250)
